Organism: Homo sapiens
Source: Rat Genome Database disease ontology annotations
Evidence codes: EXP inferred from experiment; IAGP association of genotype and phenotype; ISO sequence orthology; ISS sequence or structural similarity

Genes annotated directly (7):
- BRAF (B-Raf proto-oncogene, serine/threonine kinase): EXP from CTD PMID:16439621; IAGP from ClinVar; IAGP from ClinVar PMID:11313766; 15 more
- HRAS (HRas proto-oncogene, GTPase): EXP from CTD PMID:17703371
- KRAS (KRas proto-oncogene, GTPase): EXP from CTD PMID:17703371; IAGP from ClinVar PMID:10590419; IAGP from ClinVar PMID:16474404; 3 more
- MAP2K1 (mitogen-activated protein kinase kinase 1): EXP from CTD PMID:16439621; IAGP from ClinVar; IAGP from ClinVar PMID:16439621; 4 more
- MAP2K2 (mitogen-activated protein kinase kinase 2): EXP from CTD PMID:16439621; IAGP from ClinVar; IAGP from ClinVar PMID:16439621; 6 more
- PTPN11 (protein tyrosine phosphatase non-receptor type 11): EXP from CTD PMID:17703371; IAGP from ClinVar PMID:25741868
- RIT1 (Ras like without CAAX 1): IAGP from ClinVar PMID:28492532

Disease: cardiofaciocutaneous syndrome
A RASopathy characterized by unusually sparse, brittle, curly hair, macrocephaly, a prominent forehead and bi-temporal narrowing, intellectual disability, failure to thrive, congenital heart defects, short stature and skin abnormalities, and has material basis in mutation in the BRAF, MAP2K1, MAP2kK2 and KRAS genes.
Identifier: DOID:0060233
Synonyms: cardio-facial-cutaneous syndrome; cardio-facio-cutaneous syndrome; CFCS; CFC syndrome
Parent terms: is a monogenic disease; is a RASopathy; is a congenital heart disease; is a ectodermal dysplasia; is a Failure to Thrive; is a Facies
Child terms with annotated genes: cardiofaciocutaneous syndrome 1 (2); cardiofaciocutaneous syndrome 2 (1); cardiofaciocutaneous syndrome 3 (1); cardiofaciocutaneous syndrome 4 (1)
